DAL82 (Dal82p)
Saccharomyces cerevisiae, TFLink, small- and large-scale evidence

Targets (700):
AHC2, SNF11, BGL2, IZH2, DAD1, RPS6B, TPO1, SPO16, ARC18, VPS60, RPS6A, CDC48, GIS2, CHS7, INO2, GPA2, PUG1, ATP20, PES4, PEX29, CPA2, TMT1, ASP3-4, DOS2, HRB1,
ASC1, RPS23B, RPL1A, LCL1, CMR1, MNN5, MAK31, RPL25, CDH1, NDI1, RPS1A, ACF2, GUD1, AIM17, RPL5, FRS2, TOR1, HHT1, SEC11, BAP3, SCS7, SYS1, RPS19B, SUR7, TAZ1,
YOP1, SIP1, MPH2, ARG8, GSP1, RPL40A, RPL12A, TIM18, PRB1, TEN1, MTO1, DIM1, RPS4A, AQY1, AEP3, VPS54, MCH1, RER2, MIR1, FAT1, KNH1, PPM1, DAL82, HYP2, NOG2,
PRM1, RPL14A, HEM3, ODC2, TRK2, NAT5, RPL29, RPL7B, YCF1, UBP5, GTS1, AAH1, GOT1, RPL8B, BUD4, MRP17, DAL1, ELA1, IMP4, DPH1, VHT1, MMF1, EMC6, NDT80, RPS13,
YSY6, SLF1, RCL1, ATP14, COQ1, POL30, PAU18, RPS28B, EMP46, PPE1, SNU13, UGA3, RIM101, PRM7, RPL36B, SPT16, STH1, KIN28, MMM1, DAP1, CUE1, HAL5, MRPL4, GCV3, SKN7,
CGI121, FSH1, CDC42, IMA1, PTR3, SMT3, PKR1, COX5A, PDE2, PLB2, URM1, CDC50, TUM1, FMP45, MND2, RPL1B, MDL2, NRG1, RPE1, RPL16B, GID7, HEM13, MAK32, PHO84, PAC10,
IMO32, SPP41, RFU1, MSS4, ILM1, RPL30, RPL33B, TMA20, RPS8A, ANB1, PPS1, PEA2, RPL31B, BOR1, SOD1, GYP7, ENA1, RPL17B, TCA17, GPR1, RPL36A, SSP120, GYP5, RPL18B, BOS1,
EKI1, SAM35, KRE6, CTA1, RIM1, KEL1, PAM18, RPS24B, RPL12B, RPL20B, SWF1, RPS29B, EMG1, BUD21, THR4, PAU4, CPR2, UBP3, TMA19, RPL11A, RPA12, MNN10, RSA4, RPL2A, TAD1,
PGA2, RPL24B, UPC2, DOM34, RPL33A, ARG81, RPS17A, MIX17, RPL15B, THI80, BDF2, NOP10, ATG33, BNS1, SPL2, GLT1, SWI1, DAL4, NOP8, IZH4, HVG1, SFC1, PFA3, EGD1, TVP15,
RPL19B, SLM3, PFK27, PDR15, ECT1, ATP5, SIC1, DOG1, ZRG17, RDS1, RTC1, CIT2, LYS14, MAK3, SEC20, RLM1, GRX5, RPL34B, VMA11, PLP2, NAB2, URA5, SEN1, MET10, TPM2,
RCF2, SKI2, MOT2, YVH1, CCW22, ARV1, COQ5, SVP26, DNF3, VMA3, NIP7, AAD4, KIN1, SHB17, CYC1, POR1, ARE1, ARN2, MYO2, ATP11, TFB2, YPQ1, SDS22, RPS14A, RPS5,
COG6, SEC13, YPK9, RPL6B, DAD2, IRC21, VTC1, YPS6, RPS12, RAD4, SEC12, SPC2, RPS9A, OPI3, IKI1, PRP22, CCW12, HMF1, DON1, MGR2, CAR2, RDL1, YAH1, BEM2, MOG1,
VTC3, RPS31, YEH1, TCD1, STE50, CEP3, RKI1, RPL23B, GTT1, AAD3, ERP4, ZRT2, BMT2, COX8, FLO9, ATP15, TRX1, NTF2, RPL16A, SRL3, STE7, URA6, SRN2, APL1, RFS1,
RET3, ARC35, RPL18A, INA22, SSY1, CPR3, TLG1, URA3, PHM6, BET5, RPL14B, RPS19A, CDC39, HST3, RPL9B, YCP4, HNT1, ERG24, ICT1, PIR1, DUR1, ATP7, COX12, TRS65, RPL2B,
CST26, RPB8, ELO2, ERG8, SFT1, RRP40, ADA2, RPS9B, HHF1, RPP2A, FPR2, RPS21A, SDH5, BIO2, TAF12, MRX1, RTC6, SMD3, MAL31, AHC1, ECM30, RBA50, HOM6, INP54, MDM20,
MRPL50, DUT1, TED1, RBL2, NTG2, RPL20A, RPL11B, PDC5, SSH4, CDC8, RPS25B, TAF1, RPL34A, SKO1, PMP3, RRT1, LEM3, SSN3, SAS5, GWT1, AIM6, VRG4, VMA4, RPS21B, NOP12,
SOL2, TOS8, LSM5, TOM6, RPS29A, RPS23A, DMC1, VMA9, SWD2, ASN1, BRL1, SAP1, FMN1, APE1, SPE4, APA2, LUC7, ARH1, TAT2, SHR5, TOM1, LCL2, HSP26, CCH1, CTS2,
MMS4, DGK1, ERD1, DSF1, NAM9, BUL1, YET3, FUM1, RPL23A, UBP14, ASP3-3, GPT2, PAU19, AIM41, BRX1, DSS4, TIF6, LAS1, TMA7, SPO73, AIM20, TYR1, NTH1, TYW1, SEC62,
ERG2, DEG1, TPO3, PKP1, CMK2, SHU2, DUS1, PRP38, UTR4, TIR3, CDC55, PAD1, NUP170, RGT2, RPP0, MHT1, DXO1, DIS3, RPL27A, THI21, ACA1, SYM1, SND3, GLE1, SRL2,
DFR1, RPL26A, RPL28, SKI8, APT1, PET122, APQ12, RFC5, DAL7, PET111, UBP12, ATX1, CYB5, ARP3, HXT14, ERS1, RPS25A, CBP2, FRT2, YIP5, DAL3, HTA2, MND1, PTC1, RPS26B,
TAF13, DIF1, ERV15, PRK1, RPP1B, YAR1, PCL5, HOR7, ATP17, RPL26B, BUD28, PTH1, BMS1, NET1, KGD2, NBA1, PXR1, RPL4B, SAR1, RPL43A, RPC11, NGL1, AIM14, UBC7, RPS0B,
RPS30A, RPL42B, YKT6, RPL17A, DPH5, RAD57, TIM8, TY5A, CLB3, MAF1, PMP2, TIM11, TOM7, DAL2, ASP3-2, EXG1, RRP17, DTD1, TPM1, PRS1, PIR5, RPN4, RPL21B, SDH3, MSN1,
PTA1, MUP3, DOP1, VAB2, RBD2, TIM17, SMP3, SIT4, MRP7, VAM3, RAD55, NEO1, NOP2, FEX2, COX9, PGA3, ECM19, RPS10A, RPS0A, ENA2, GPN2, ELO3, GRR1, SNC2, RPL19A,
COS7, MGA2, SUI1, GUK1, RPL21A, BBC1, RPL24A, RPL43B, PRP18, AGA2, TMA16, OCA6, HTB2, RPS11A, PHO3, SEC53, PIC2, RPS15, IWR1, BUD32, TAF3, CWH43, DCG1, YPT1, SBH2,
MPD2, TOA2, RPB7, TCB2, RPS22B, SDS24, RPL42A, RPL6A, CWC25, UTP23, PHO92, ALB1, YAT2, ARO7, THI74, PMU1, RTS3, PPH22, HRI1, CDC9, RPL38, RLI1, DIB1, BMT5, BAT2,
PFA5, QRI5, KCS1, SSF1, RPL31A, IST2, VPS55, SMY2, DSK2, CCW14, YPS3, LSM6, RPB11, RPS18A, RIB4, QCR9, ACB1, POC4, MAC1, TMA108, RPL4A, RPL22A, ATG31, MXR2, RKM1,
ATP18, BIR1, FEX1, SPC3, RIM21, SIP4, NHP6A, PCA1, PDR12, CAD1, SNQ2, COQ10, TRX2, TDA1, PRM8, RIA1, SEC22, URC2, CDC7, MKC7, BOL3, TVP18, THP1, OCA2, RPH1,
SRD1, CWP2, EDC1, MRM1, SML1, PNT1, YEA6, MET28, AIM45, ATP19, PMP1, FPR1, MRPL33, CAF20, GAT1, TIM13, LTE1, RAS2, HTZ1, FCY1, SUB1, FRE2, SRL1, SYN8, RSM28
